GO term: charged-tRNA amino acid modification
Species: Saccharomyces cerevisiae S288C
Database: Gene Ontology annotations
Description: The covalent alteration of an amino acid charged on a tRNA before it is incorporated into a protein, as in N-formylmethionine, selenocysteine or pyrrolysine.
Identifier: GO:0019988
Synonyms: charged tRNA amino acid modification; charged tRNA modification; pre-translational amino acid modification; pre-translational protein modification; pretranslation protein modification; pretranslational amino acid modification
Parent terms: is a tRNA modification
Child terms with annotated genes: conversion of methionyl-tRNA to N-formyl-methionyl-tRNA (1)
Aspect: biological process
Evidence codes: IBA biological aspect of ancestor; IEA electronic annotation; IMP mutant phenotype

Genes annotated directly (1):
- RIT1 (tRNA A64-2'-O-ribosylphosphate transferase): involved in, IMP PMID:7954819; IEA; IBA

Further genes annotated to more specific terms (1):
FMT1
